# g-protein coupled receptor internalization

Organism: Homo sapiens
Source: Harmonizome dataset GO Biological Process Annotations 2015
Set type: biological process

The process that results in the uptake of a G-protein coupled receptor into an endocytic vesicle. (Gene Ontology, GO_0002031)

Genes (9):
- ADM (adrenomedullin)
- ARRB1 (arrestin beta 1)
- ARRB2 (arrestin beta 2)
- DRD2 (dopamine receptor D2)
- DRD3 (dopamine receptor D3)
- GRK4 (G protein-coupled receptor kinase 4)
- HTR1B (5-hydroxytryptamine receptor 1B)
- HTR2B (5-hydroxytryptamine receptor 2B)
- PLD2 (phospholipase D2)

Link: http://amigo.geneontology.org/amigo/term/GO:0002031
